Organism: Homo sapiens
Source: Human Phenotype Ontology gene annotations

Genes with this phenotype in their diseases (22):
- AGA (aspartylglucosaminidase): aspartylglucosaminuria (OMIM:208400)
- ARSB (arylsulfatase B): mucopolysaccharidosis type 6 (OMIM:253200)
- CTSA (cathepsin A): galactosialidosis (OMIM:256540)
- FGFR1 (fibroblast growth factor receptor 1): Encephalocraniocutaneous lipomatosis (ORPHA:2396, occasional)
- FUCA1 (alpha-L-fucosidase 1): fucosidosis (OMIM:230000, 3/3); Fucosidosis (ORPHA:349, very frequent)
- GALNS (galactosamine (N-acetyl)-6-sulfatase): mucopolysaccharidosis type 4A (OMIM:253000, 1/1)
- GLB1 (galactosidase beta 1): GM1 gangliosidosis type 1 (OMIM:230500, 4/4); GM1 gangliosidosis type 2 (OMIM:230600, 1/1); mucopolysaccharidosis type 4B (OMIM:253010, 6/9); 1 more
- GNE (glucosamine (UDP-N-acetyl)-2-epimerase/N-acetylmannosamine kinase): Sialuria (ORPHA:3166, very frequent)
- GNPTAB (N-acetylglucosamine-1-phosphate transferase subunits alpha and beta): Mucolipidosis type III alpha/beta (ORPHA:423461, frequent); mucolipidosis type III, alpha/beta (OMIM:252600, 1/1)
- GNPTG (N-acetylglucosamine-1-phosphate transferase subunit gamma): GNPTG-mucolipidosis (OMIM:252605)
- GNS (glucosamine (N-acetyl)-6-sulfatase): mucopolysaccharidosis type 3D (OMIM:252940)
- GUSB (glucuronidase beta): mucopolysaccharidosis type 7 (OMIM:253220, 26/29)
- HGSNAT (heparan-alpha-glucosaminide N-acetyltransferase): mucopolysaccharidosis type 3C (OMIM:252930)
- IDS (iduronate 2-sulfatase): mucopolysaccharidosis type 2 (OMIM:309900, 99/126)
- IDUA (alpha-L-iduronidase): Hurler syndrome (OMIM:607014, 1/1); Scheie syndrome (OMIM:607016, occasional); Hurler-Scheie syndrome (OMIM:607015, 1/1)
- KRAS (KRas proto-oncogene, GTPase): Encephalocraniocutaneous lipomatosis (ORPHA:2396, occasional)
- MAN2B1 (mannosidase alpha class 2B member 1): alpha-mannosidosis (OMIM:248500); Alpha-mannosidosis, infantile form (ORPHA:309282, very frequent)
- NAGLU (N-acetyl-alpha-glucosaminidase): mucopolysaccharidosis type 3B (OMIM:252920, 16/16)
- NEU1 (neuraminidase 1): sialidosis type 2 (OMIM:256550); Juvenile sialidosis type 2 (ORPHA:93399, very frequent); Sialidosis type 1 (ORPHA:812, very frequent); 1 more
- SGSH (N-sulfoglucosamine sulfohydrolase): mucopolysaccharidosis type 3A (OMIM:252900)
- SUMF1 (sulfatase modifying factor 1): mucosulfatidosis (OMIM:272200)
- VPS33A (VPS33A core subunit of CORVET and HOPS complexes): Mucopolysaccharidosis-like syndrome with congenital heart defects and hematopoietic disorders (ORPHA:505248, very frequent); mucopolysaccharidosis-plus syndrome (OMIM:617303, 20/20)

Phenotype: Dysostosis multiplex
Identifier: HP:0000943
Parent terms: is a Abnormal skeletal morphology
